# monocyte chemotaxis

Organism: Rattus norvegicus
Source: Gene Ontology annotations
Aspect: biological process
Evidence codes: IBA biological aspect of ancestor; IEA electronic annotation; IGI genetic interaction; ISO sequence orthology; ISS sequence or structural similarity

The movement of a monocyte in response to an external stimulus.

Genes annotated directly (4):
- Ccl2 (C-C motif chemokine ligand 2): involved in, IGI with Ccr5, Ccr2 PMID:31295064; ISO
- Myo9b (myosin IXb): acts upstream of or within, ISO
- Lgals3 (galectin 3): involved in, IBA; ISO
- Ccr2 (C-C motif chemokine receptor 2): acts upstream of or within, ISO

Genes annotated directly: involved in, IEA; ISO (4):
- Calca (calcitonin-related polypeptide alpha)
- Cxcl17 (C-X-C motif chemokine ligand 17)
- Msmp (microseminoprotein, prostate associated)
- Ptpro (protein tyrosine phosphatase, receptor type, O)

Genes annotated directly: involved in, ISS; ISO (4):
- Ctsg (cathepsin G)
- Anxa1 (annexin A1)
- Ccl3 (C-C motif chemokine ligand 3)
- Pdgfb (platelet derived growth factor subunit B)

Genes annotated directly: involved in, ISO (7):
- Ccl12 (C-C motif chemokine ligand 12)
- Ccr1 (C-C motif chemokine receptor 1)
- Flt1 (Fms related receptor tyrosine kinase 1)
- Gpr35 (G protein-coupled receptor 35)
- Pf4 (platelet factor 4)
- Rps19 (ribosomal protein S19)
- Tnfsf11 (TNF superfamily member 11)

Shown not to apply (1):
- Folr2 (folate receptor beta): involved in, ISO

Identifier: GO:0002548
Parent terms: is a leukocyte chemotaxis; is a mononuclear cell migration; is a myeloid leukocyte migration
